DPP9
Homo sapiens, Harmonizome dataset Pathway Commons Protein-Protein Interactions

dipeptidyl-peptidase 9. This gene encodes a protein that is a member of the S9B family in clan SC of the serine proteases. The protein has been shown to have post-proline dipeptidyl aminopeptidase activity, cleaving Xaa-Pro dipeptides from the N-termini of proteins. Although the activity of this protein is similar to that of dipeptidyl peptidase 4 (DPP4), it does not appear to be membrane bound. In general, dipeptidyl peptidases appear to be involved in the regulation of the activity of their substrates and have been linked to a variety of diseases including type 2 diabetes, obesity and cancer. Several transcript variants of this gene have been described but not fully characterized. [provided by RefSeq, Jul 2008] (NCBI Entrez Gene Database, 91039)

Link: http://www.ncbi.nlm.nih.gov/gene/91039
Set type: interacting protein
Association: protein-protein associations from low-throughput or high-throughput protein-protein interaction data
Measurement: association by data aggregation

Genes (19):
- SUMO2 (small ubiquitin like modifier 2)
- RPRD1B (regulation of nuclear pre-mRNA domain containing 1B)
- LPP (LIM domain containing preferred translocation partner in lipoma)
- TOM1L1 (target of myb1 like 1 membrane trafficking protein)
- UBC (ubiquitin C)
- AARS1 (alanyl-tRNA synthetase 1)
- DUS3L (dihydrouridine synthase 3 like)
- NPLOC4 (NPL4 homolog, ubiquitin recognition factor)
- STAT5B (signal transducer and activator of transcription 5B)
- NIF3L1 (NGG1 interacting factor 3 like 1)
- EEF2K (eukaryotic elongation factor 2 kinase)
- SURF2 (surfeit 2)
- TP53RK (TP53 regulating kinase)
- CIAO1 (cytosolic iron-sulfur assembly component 1)
- SAE1 (SUMO1 activating enzyme subunit 1)
- MTR (5-methyltetrahydrofolate-homocysteine methyltransferase)
- THG1L (tRNA-histidine guanylyltransferase 1 like)
- NEDD8 (NEDD8 ubiquitin like modifier)
- SUMO1 (small ubiquitin like modifier 1)
